# sugar-phosphatase activity

Organism: Homo sapiens
Source: Harmonizome dataset GO Molecular Function Annotations 2025
Set type: molecular function
Association: gene-molecular function associations from curated gene annotations
Measurement: association by literature curation

Catalysis of the reaction: sugar phosphate + H2O = sugar + phosphate. (Gene Ontology, GO_0050308)

Genes (7):
- FBP1 (fructose-bisphosphatase 1)
- PCNX4 (pecanex 4)
- PFKFB1 (6-phosphofructo-2-kinase/fructose-2,6-biphosphatase 1)
- PFKFB2 (6-phosphofructo-2-kinase/fructose-2,6-biphosphatase 2)
- PFKFB3 (6-phosphofructo-2-kinase/fructose-2,6-biphosphatase 3)
- PFKFB4 (6-phosphofructo-2-kinase/fructose-2,6-biphosphatase 4)
- TIGAR (TP53 induced glycolysis regulatory phosphatase)

Link: http://amigo.geneontology.org/amigo/term/GO:0050308
